Organism: Mus musculus
Source: miEAA, miRBase Seed family mature

microRNAs (1):
mmu-miR-6987-3p

microRNA set: ACCCAUU
